embryonic foregut morphogenesis
Drosophila melanogaster, Gene Ontology annotations

The process in which the anatomical structures of the foregut are generated and organized, during the embryonic phase.

Identifier: GO:0048617
Parent terms: is a embryonic morphogenesis; part of foregut morphogenesis
Aspect: biological process
Evidence codes: IMP mutant phenotype

Genes annotated directly (3):
- bowl (brother of odd with entrails limited): involved in, IMP PMID:14568103
- drm (drumstick): involved in, IMP PMID:14568103
- lin (lines): involved in, IMP PMID:14568103
